Organism: Macaca mulatta
Source: Gene Ontology annotations
Aspect: biological process
Evidence codes: IEA electronic annotation

Genes annotated directly (2):
- ELANE (elastase, neutrophil expressed): involved in, IEA
- MPO (myeloperoxidase): involved in, IEA

Further genes annotated to more specific terms (6):
ARG1, AZU1, DAO, F2, PCYOX1L, TREM1

GO term: neutrophil-mediated killing of symbiont cell
The directed killing of a symbiont target cell by a neutrophil. The symbiont is defined as the smaller of the organisms involved in a symbiotic interaction.
Identifier: GO:0070943
Synonyms: neutrophil mediated killing of symbiont cell
Parent terms: is a killing of cells of another organism; is a neutrophil mediated cytotoxicity
Child terms with annotated genes: neutrophil-mediated killing of bacterium (7); neutrophil-mediated killing of fungus (3)
